Organism: Homo sapiens
Source: Gene Ontology annotations
Aspect: biological process
Evidence codes: IBA biological aspect of ancestor; IDA direct assay; IEA electronic annotation; IMP mutant phenotype; ISS sequence or structural similarity; TAS traceable author statement

Genes annotated directly (13):
- LPIN1 (lipin 1): involved in, ISS; IBA
- ACAD10 (acyl-CoA dehydrogenase family member 10): involved in, IMP PMID:39174697
- DECR2 (2,4-dienoyl-CoA reductase 2): involved in, IEA
- PPARD (peroxisome proliferator activated receptor delta): involved in, TAS PMID:15192438
- ACAD11 (acyl-CoA dehydrogenase family member 11): involved in, IMP PMID:39174697
- NUDT19 (nudix hydrolase 19): involved in, TAS
- ACBD5 (acyl-CoA binding domain containing 5): involved in, TAS
- PCCB (propionyl-CoA carboxylase subunit beta): involved in, IEA
- LEP (leptin): involved in, IEA
- ACOX1 (acyl-CoA oxidase 1): involved in, IMP PMID:32169171
- PLA2G15 (phospholipase A2 group XV): involved in, TAS PMID:10092508
- FAAH: involved in, IDA PMID:9122178; IBA; IEA
- ECI2 (enoyl-CoA delta isomerase 2): involved in, IDA PMID:10419495

Genes annotated directly: involved in, IBA (5):
ACOT7, ACOT8, LOC344967, LPIN2, LPIN3

Further genes annotated to more specific terms (64):
ABCD1 ABCD2 ABCD3 ABCD4 ABHD1 ABHD2 ABHD3 ACAA1 ACAA2 ACADL ACADM ACADS ACADVL ACAT1 ACOX2 ACOX3 ACOXL ADIPOQ ADTRP AIG1 AMACR AUH BDH2 CES1 CES1P1
CPT1A CPT1B CPT2 CRAT CROT CYP4A11 CYP4F12 CYP4F2 CYP4F3 DECR1 ECH1 ECHDC1 ECHDC2 ECHS1 ECI1 EHHADH ETFA ETFB ETFDH GCDH HACL1 HACL2 HADH HADHA HADHB
HAO1 HSD17B10 HSD17B4 IVD MCAT MCEE MTLN PCCA PEX13 PEX2 PHYH SCP2 SLC25A17 SLC27A2

GO term: fatty acid catabolic process
The chemical reactions and pathways resulting in the breakdown of a fatty acid, any of the aliphatic monocarboxylic acids that can be liberated by hydrolysis from naturally occurring fats and oils. Fatty acids are predominantly straight-chain acids of 4 to 24 carbon atoms, which may be saturated or unsaturated; branched fatty acids and hydroxy fatty acids also occur, and very long chain acids of over 30 carbons are found in waxes.
Identifier: GO:0009062
Synonyms: fatty acid breakdown; fatty acid catabolism; fatty acid degradation
Parent terms: is a fatty acid metabolic process; is a lipid catabolic process; is a monocarboxylic acid catabolic process
Child terms with annotated genes: fatty acid alpha-oxidation (7); fatty acid beta-oxidation (53); short-chain fatty acid catabolic process (7); long-chain fatty acid catabolic process (8); very long-chain fatty acid catabolic process (5); medium-chain fatty acid catabolic process (4)
